clathrin-coated vesicle cargo loading
Saccharomyces cerevisiae S288C, Gene Ontology annotations

Formation of a macromolecular complex between the cytoplasmic coat proteins on clathrin-coated vesicles and proteins and/or lipoproteins that are going to be transported by a vesicle.

Identifier: GO:0035652
Synonyms: cargo loading into clathrin-coated vesicle
Parent terms: is a vesicle cargo loading
Child terms with annotated genes: clathrin-coated vesicle cargo loading, AP-1-mediated (2)
Aspect: biological process
Evidence codes: IMP mutant phenotype

Genes annotated directly (1):
- MIL1 (Mil1p): involved in, IMP PMID:26658609

Further genes annotated to more specific terms (2):
LAA2, LAA1
